# neurilemmoma

Organism: Rattus norvegicus
Source: Rat Genome Database disease ontology annotations
Evidence codes: IEP expression pattern; ISO sequence orthology

A neuroma that is characterized as a benign nerve sheath tumor that is composed of Schwann cells.

Genes annotated directly (15):
- Atad5 (ATPase family, AAA domain containing 5): ISO PMID:20844836
- Axl (Axl receptor tyrosine kinase): ISO from CTD PMID:25551830
- Cdkn2a (cyclin-dependent kinase inhibitor 2A): ISO PMID:10595918
- Eed (embryonic ectoderm development): ISO from CTD PMID:25119042
- Kdr (kinase insert domain receptor): ISO PMID:17570036
- Lztr1 (leucine zipper like post translational regulator 1): ISO PMID:24362817; ISO from ClinVar PMID:25741868
- Nf1 (neurofibromin 1): ISO from ClinVar PMID:21089070; ISO from CTD PMID:25119042
- Nf2 (NF2, moesin-ezrin-radixin like (MERLIN) tumor suppressor): ISO PMID:7669741
- Pecam1 (platelet and endothelial cell adhesion molecule 1): severity, ISO PMID:22555941
- Serpine1 (serpin family E member 1): ISO PMID:14963743
- Six1 (SIX homeobox 1): ISO PMID:19901965
- Smarcb1 (SWI/SNF related BAF chromatin remodeling complex subunit B1): ISO from ClinVar PMID:17576681
- Snca (synuclein alpha): IEP PMID:11810180
- Suz12 (SUZ12 polycomb repressive complex 2 subunit): ISO from CTD PMID:25119042
- Wt1 (WT1 transcription factor): ISO from CTD PMID:25474318

Further genes annotated to more specific terms (18):
Artn, Bdnf, Cav1, Cdkn1a, Ctnnb1, Cyp2e1, Ercc2, Fgfr1, Gdnf, Igf1, Igfbp3, Kdm4b, Lrsam1, Nras, Pot1, Smarce1, Tp53, Vegfa

Identifier: DOID:3192
Synonyms: benign neurilemmoma; MPNST; neurilemmomas; neurilemmosarcoma; neurilemoma; neurinoma
Parent terms: is a cell type benign neoplasm; is a neuroma
Child terms with annotated genes: acoustic neuroma (13); schwannomatosis (6); peripheral nerve schwannoma (7)
